Organism: Bos taurus
Source: Gene Ontology annotations
Aspect: molecular function
Evidence codes: IBA biological aspect of ancestor; IDA direct assay; IEA electronic annotation; ISS sequence or structural similarity

Genes annotated directly (10):
- ABRAXAS2 (abraxas 2, BRISC complex subunit): enables, ISS; IBA; IEA
- DRG1 (developmentally regulated GTP binding protein 1): enables, IEA; ISS
- GAS2L2 (growth arrest specific 2 like 2): enables, IEA; ISS
- MAP10: enables, IEA; ISS; IBA
- PAFAH1B1 (platelet activating factor acetylhydrolase 1b regulatory subunit 1): enables, IDA PMID:10491172; IEA
- RP1: enables, IEA; ISS
- SKA1 (spindle and kinetochore associated complex subunit 1): enables, IEA; ISS; IBA
- SKA2 (spindle and kinetochore associated complex subunit 2): enables, IEA; ISS; IBA
- SPC24 (SPC24 component of NDC80 kinetochore complex): contributes to, IBA
- TPPP (tubulin polymerization promoting protein): enables, IDA PMID:12093283

Genes annotated directly: enables, IEA (109):
APC2, ARHGEF2, BCL2L11, CAMSAP1, CAMSAP2, CAMSAP3, CAPN6, CCDC13, CCDC181, CCDC61, CCDC88A, CCP110, CENPF, CENPV, CEP135, CEP295, CEP350, CEP57L1, CETN2, CKAP5, CLASP1, CLASP2, DCX, DIAPH3, DRC4,
DST, EML1, EML2, F1MDL7, FAM161A, FHDC1, FNTA, FTCD, GABARAP, GAS2, GAS2L1, GAS2L3, GJB6, HDAC6, HDGFL3, HOOK2, IFT54, JAKMIP1, JAKMIP2, JAKMIP3, JMY, KATNA1, KATNAL1, KATNAL2, KATNB1,
KATNBL1, KIF11, KIF13B, KIF14, KIF17, KIF18A, KIF19, KIF1A, KIF1B, KIF21A, KIF21B, KIF23, KIF24, KIF25, KIF26A, KIF26B, KIF27, KIF28, KIF2C, KIF3A, KIF3B, KIF3C, KIF4A, KIF5B, KIF5C,
KIF9, KIFC1, KIFC2, KNL1, LOC784488, LUZP1, MACF1, MAP2, MAP7D2, MAPRE1, MAPRE2, MAPRE3, MAPT, MAST1, MID1, MID2, NAV3, NDC80, NDE1, NDRG1, OGG1, PRC1, RGS14, SAXO2, SPACA9,
SPAG5, SPAG8, SSNA1, STARD9, TUBA1A, TUBGCP6, VASH2, VPS41, WHAMM

Genes annotated directly: enables, IEA; IBA (34):
- A0A3Q1MUD5
- APC (APC regulator of WNT signaling pathway)
- CENPE (centromere protein E)
- CEP57 (centrosomal protein 57)
- DCDC1 (doublecortin domain containing 1)
- F1N4G9
- FMN1 (formin 1)
- HOOK1
- HOOK3
- KIF12 (kinesin family member 12)
- KIF13A (kinesin family member 13A)
- KIF15 (kinesin family member 15)
- KIF16B (kinesin family member 16B)
- KIF18B (kinesin family member 18B)
- KIF1C (kinesin family member 1C)
- KIF20A (kinesin family member 20A)
- KIF20B (kinesin family member 20B)
- KIF22 (kinesin family member 22)
- KIF2A (kinesin family member 2A)
- KIF2B (kinesin family member 2B)
- KIF5A (kinesin family member 5A)
- KIF6 (kinesin family member 6)
- KIF7 (kinesin family member 7)
- KIFC3 (kinesin family member C3)
- LOC132343308 (spindle and kinetochore-associated protein 2-like)
- MAP1A
- MAP1B
- MAP1S
- MAP4
- MAP6
- MAP6D1 (MAP6 domain containing 1)
- NDEL1 (nudE neurodevelopment protein 1 like 1)
- SAXO1 (stabilizer of axonemal microtubules 1)
- SAXO6 (stabilizer of axonemal microtubules 6)

Genes annotated directly: enables, IBA; IEA (4):
CCSER2, CETN3, CFAP157, MTUS2

Genes annotated directly: enables, IBA (30):
DNM1L, MTCL1, NUSAP1, EML6, RMDN3, EML3, HAUS6, REEP2, MAP1LC3B, MTUS1, RMDN2, CCDC69, WASL, CCDC88B, MAP1LC3A, GTSE1, MX1, CCSAP, TPGS1, LOC614741, MX2, MTCL2, FSD1, DNM1, PSRC1,
MTCL3, DNM2, RMDN1, ABRAXAS1, F1MFW0

Genes annotated directly: enables, ISS; IEA (6):
- CLIP3 (CAP-Gly domain containing linker protein 3)
- PLK1 (polo like kinase 1)
- SACK1D (scaffolding CK1 anchoring protein D)
- SBDS (SBDS ribosome maturation factor)
- SPAST (spastin)
- SVBP (small vasohibin binding protein)

Genes annotated directly: enables, ISS (9):
ARL3 BIRC5 CEP44 CFAP144 CHP1 CNN3 ENKD1 GAPDH SKA3

Genes annotated directly: enables, ISS; IBA (5):
DNAI7, REEP4, SPEF1, KRIT1, CRIPT

Further genes annotated to more specific terms (6):
- CLIP2 (CAP-Gly domain containing linker protein 2)
- HAUS4 (HAUS augmin like complex subunit 4)
- KNSTRN (kinetochore localized astrin (SPAG5) binding protein)
- STIM1 (stromal interaction molecule 1)
- TBCB (tubulin folding cofactor B)
- TUBGCP3 (tubulin gamma complex component 3)

GO term: microtubule binding
Binding to a microtubule, a filament composed of tubulin monomers.
Identifier: GO:0008017
Parent terms: is a tubulin binding
Child terms with annotated genes: microtubule plus-end binding (11); microtubule minus-end binding (4)
